GO term: positive regulation of ascospore-type prospore membrane formation
Species: Candida albicans SC5314
Database: Gene Ontology annotations
Description: Any process that activates or increases the frequency, rate or extent of formation of an ascospore-type prospore membrane.
Identifier: GO:1903024
Synonyms: positive regulation of forespore membrane biosynthesis; positive regulation of forespore membrane formation; positive regulation of FSM assembly; positive regulation of FSM biosynthesis; positive regulation of FSM formation; up regulation of ascospore-type prospore membrane assembly
Parent terms: is a positive regulation of cellular component biogenesis; is a positive regulation of cellular component organization; is a positive regulation of ascospore formation; is a regulation of ascospore-type prospore membrane formation
Regulates: positively regulates ascospore-type prospore membrane formation
Aspect: biological process
Evidence codes: IEA electronic annotation

Genes annotated directly (2):
- CAALFM_C600260WA (ubiquitin-conjugating protein): acts upstream of or within, IEA
- YPT31 (Rab family GTPase): acts upstream of or within, IEA
